Organism: Homo sapiens
Source: miEAA, GO Annotations indirect mature

microRNAs (191):
hsa-miR-4784, hsa-miR-4779, hsa-miR-6858-5p, hsa-miR-192-5p, hsa-miR-2276-5p, hsa-miR-367-3p, hsa-miR-6771-3p, hsa-miR-519a-3p, hsa-miR-124-3p, hsa-miR-3145-5p, hsa-miR-548ap-5p, hsa-miR-3925-5p, hsa-miR-3163, hsa-miR-183-5p, hsa-miR-153-3p, hsa-miR-3150b-3p, hsa-miR-6134, hsa-miR-874-5p, hsa-miR-6778-5p, hsa-miR-942-3p, hsa-miR-6719-3p, hsa-miR-1301-3p, hsa-miR-548o-5p, hsa-miR-557, hsa-miR-5695,
hsa-let-7a-5p, hsa-miR-3616-3p, hsa-miR-375-3p, hsa-let-7e-5p, hsa-miR-548a-3p, hsa-miR-192-3p, hsa-miR-4708-3p, hsa-miR-593-5p, hsa-miR-548w, hsa-miR-6511a-5p, hsa-miR-3646, hsa-miR-543, hsa-miR-548ad-5p, hsa-miR-548b-5p, hsa-miR-590-3p, hsa-miR-196a-3p, hsa-miR-215-5p, hsa-let-7a-2-3p, hsa-miR-5189-3p, hsa-miR-363-3p, hsa-miR-450b-5p, hsa-miR-519e-5p, hsa-miR-22-3p, hsa-miR-548ae-5p, hsa-miR-4446-5p,
hsa-miR-548aq-5p, hsa-miR-155-5p, hsa-miR-657, hsa-miR-2276-3p, hsa-miR-7-2-3p, hsa-miR-5006-3p, hsa-miR-548d-5p, hsa-miR-455-3p, hsa-miR-1233-5p, hsa-miR-1226-3p, hsa-miR-6849-3p, hsa-miR-6770-5p, hsa-let-7g-3p, hsa-miR-3612, hsa-miR-548as-5p, hsa-miR-205-5p, hsa-miR-3665, hsa-miR-4709-5p, hsa-miR-541-3p, hsa-miR-642a-5p, hsa-miR-100-5p, hsa-miR-650, hsa-miR-6499-3p, hsa-miR-6089, hsa-miR-1323,
hsa-miR-16-5p, hsa-miR-548c-5p, hsa-miR-944, hsa-miR-548av-3p, hsa-miR-1276, hsa-miR-3667-5p, hsa-miR-5683, hsa-miR-4293, hsa-miR-548b-3p, hsa-miR-548am-5p, hsa-miR-148a-5p, hsa-miR-548ar-5p, hsa-miR-7-1-3p, hsa-miR-4323, hsa-miR-548bb-5p, hsa-miR-874-3p, hsa-miR-548t-5p, hsa-miR-548e-3p, hsa-miR-580-3p, hsa-miR-24-3p, hsa-miR-3680-3p, hsa-miR-508-5p, hsa-miR-505-5p, hsa-miR-122-5p, hsa-miR-548ab,
hsa-miR-1224-3p, hsa-miR-193b-3p, hsa-miR-548i, hsa-let-7b-5p, hsa-miR-377-5p, hsa-miR-548o-3p, hsa-miR-548au-5p, hsa-miR-6762-5p, hsa-miR-548n, hsa-miR-142-3p, hsa-miR-519b-3p, hsa-miR-410-3p, hsa-miR-328-3p, hsa-miR-4660, hsa-miR-6516-5p, hsa-miR-212-3p, hsa-miR-92b-3p, hsa-miR-1910-3p, hsa-miR-519d-5p, hsa-miR-3976, hsa-miR-1278, hsa-miR-3613-3p, hsa-miR-548az-3p, hsa-miR-4477a, hsa-miR-4758-3p,
hsa-miR-548j-5p, hsa-miR-1283, hsa-miR-5047, hsa-miR-132-3p, hsa-miR-1253, hsa-miR-548ar-3p, hsa-miR-92a-3p, hsa-miR-2467-3p, hsa-miR-4275, hsa-miR-4517, hsa-miR-507, hsa-miR-129-5p, hsa-miR-6086, hsa-miR-6845-5p, hsa-miR-32-5p, hsa-miR-6827-5p, hsa-miR-558, hsa-miR-515-5p, hsa-miR-3192-5p, hsa-miR-559, hsa-miR-1250-3p, hsa-miR-210-3p, hsa-miR-4325, hsa-miR-3160-3p, hsa-miR-5589-3p,
hsa-miR-3123, hsa-miR-548az-5p, hsa-miR-766-3p, hsa-miR-6512-3p, hsa-miR-6892-3p, hsa-miR-20a-5p, hsa-miR-4689, hsa-miR-548ay-5p, hsa-miR-548y, hsa-miR-4649-5p, hsa-miR-519c-3p, hsa-miR-654-5p, hsa-miR-3143, hsa-miR-6729-5p, hsa-miR-3160-5p, hsa-miR-25-3p, hsa-miR-4487, hsa-miR-373-3p, hsa-miR-4257, hsa-miR-509-3-5p, hsa-miR-92a-1-5p, hsa-miR-548f-3p, hsa-miR-296-5p, hsa-miR-29b-1-5p, hsa-miR-10b-3p,
hsa-miR-6845-3p, hsa-miR-3686, hsa-miR-6868-3p, hsa-miR-1322, hsa-miR-548ak, hsa-miR-7703, hsa-miR-4755-5p, hsa-miR-548h-5p, hsa-miR-3120-3p, hsa-miR-5583-3p, hsa-miR-548a-5p, hsa-miR-877-5p, hsa-miR-93-3p, hsa-miR-6720-5p, hsa-miR-140-3p, hsa-miR-1-3p

microRNA set: outer kinetochore (GO:0000940)
